Phenotype: true hermaphroditism
Species: Mus musculus
Database: Mouse Genome Informatics, Mammalian Phenotype annotations of single-gene genotypes
Description: the presence of both unequivocal ovarian tissue and testicular elements in the same individual regardless of karyotype; these two tissue types may be present in the same gonad (ovotestis) or may be present as separate ovaries and testis tissue elements in the same individual regardless of sex chromosome complement
Identifier: MP:0002213
Parent terms: is a abnormal primary sex determination

Genes whose perturbation gives this phenotype (5):
- Cbx2 (chromobox 2): Cbx2<tm1Ykf>/Cbx2<tm1Ykf> PMID:9641679
- Gata4 (GATA binding protein 4): Gata4<tm1Sho>/Gata4<+> PMID:17848526
- Porcn (porcupine O-acyltransferase): Porcn<Gt(CSD256)Byg>/Y PMID:22412863
- Sry (sex determining region of Chr Y): X/Sry<POS> PMID:7089579; X/Sry<CB> PMID:7089579
- Zfpm2 (zinc finger protein, multitype 2): Zfpm2<tm1Sho>/Zfpm2<+> PMID:17848526
